tetrahydrofolate biosynthetic process
Escherichia coli K-12, Gene Ontology annotations

The chemical reactions and pathways resulting in the formation of tetrahydrofolate, 5,6,7,8-tetrahydrofolic acid, a folate derivative bearing additional hydrogens on the pterin group.

Identifier: GO:0046654
Synonyms: tetrahydrofolate anabolism; tetrahydrofolate biosynthesis; tetrahydrofolate formation; tetrahydrofolate synthesis
Parent terms: is a folic acid-containing compound biosynthetic process; is a tetrahydrofolate metabolic process
Child terms with annotated genes: 10-formyltetrahydrofolate biosynthetic process (3); tetrahydrofolate interconversion (6)
Aspect: biological process
Evidence codes: IBA biological aspect of ancestor; IDA direct assay; IEA electronic annotation; IMP mutant phenotype

Genes annotated directly (5):
- folA (dihydrofolate reductase): involved in, IEA; IBA
- folP (dihydropteroate synthase): involved in, IBA; IEA
- nudB (dihydroneopterin triphosphate diphosphatase): involved in, IMP PMID:17698004; IBA
- pabA (aminodeoxychorismate synthase subunit 2): involved in, IMP PMID:4914080; IDA PMID:8679677; IBA; IEA
- pabB (aminodeoxychorismate synthase subunit 1): involved in, IDA PMID:16605270; IDA PMID:8679677; IEA

Genes annotated directly: involved in, IEA (5):
- folB (dihydroneopterin aldolase)
- folC (bifunctional folylpolyglutamate synthetase/dihydrofolate synthetase)
- folE (GTP cyclohydrolase 1)
- folK (2-amino-4-hydroxy-6-hydroxymethyldihydropteridine diphosphokinase)
- pabC (aminodeoxychorismate lyase)

Complexes and other annotated entities (1):
- Aminodeoxychorismate synthase complex: involved in, IDA PMID:8679677

Further genes annotated to more specific terms (7):
fau, folD, folM, glyA, metE, metF, metH
